nuclear chromosome segregation
Caenorhabditis elegans, Gene Ontology annotations

The process in which genetic material, in the form of nuclear chromosomes, is organized into specific structures and then physically separated and apportioned to two or more sets. Nuclear chromosome segregation begins with the condensation of chromosomes, includes chromosome separation, and ends when chromosomes have completed movement to the spindle poles.

Identifier: GO:0098813
Parent terms: is a chromosome segregation
Child terms with annotated genes: sister chromatid segregation (80); meiotic chromosome segregation (81); spindle elongation (16); chromosome movement towards spindle pole (10); metaphase chromosome alignment (30)
Aspect: biological process
Evidence codes: IEA electronic annotation; IMP mutant phenotype

Genes annotated directly (2):
- hcp-3 (Histone H3-like centromeric protein hcp-3): involved in, IMP (happens during WBls:0000006; happens during mitotic cell cycle) PMID:11402065
- hcp-4 (HoloCentric chromosome binding Protein): involved in, IMP (happens during WBls:0000006; happens during mitotic cell cycle) PMID:11402065

Genes annotated directly: involved in, IEA (4):
- tbg-1 (Tubulin gamma chain)
- ZK430.5 (separase)
- sep-1 (Separin homolog sep-1)
- pptr-2 (Serine/threonine protein phosphatase 2A regulatory subunit)

Further genes annotated to more specific terms (139):
gsp-4, htp-2, maph-9, kle-2, dpy-27, htp-1, ify-1, rde-2, smz-1, spdl-1, mix-1, R05D3.12, kbp-4, F52H3.6, cyk-4, ZC155.2, kbp-1, F20D6.9, msh-5, syp-3, rbx-1, air-2, ska-1, him-14, knl-1,
rsa-1, tac-1, cdl-1, atl-1, slx-1, C09H5.7, ZK354.9, elc-1, his-71, rec-8, wapl-1, zim-1, hcp-1, him-18, hcp-2, gcna-1, kbp-3, gskl-1, gpr-1, sdc-3, szy-20, mis-12, scc-2, ndc-80, cls-2,
his-70, csc-1, lin-5, capg-1, his-69, csr-1, scc-3, capg-2, knl-3, pzf-1, dpy-28, hcp-6, czw-1, rde-3, scc-1, bub-1, rmd-1, cep-1, dpy-26, bir-1, fcd-2, zhp-1, gpr-2, lpin-1, tpxl-1,
smz-2, zim-2, rmif-2, npp-10, kbp-2, zyg-9, cyb-3, xpf-1, him-5, syp-5, cin-4, rmh-1, cls-3, lem-3, zim-3, smo-1, him-10, klp-7, klp-15, zhp-3, zhp-2, spd-3, top-3A, pph-4.1, bmk-1,
klp-18, mcm-7, smc-4, top-2, syp-4, npp-20, spd-1, his-74, F25B3.4, gei-17, syp-2, cls-1, brc-1, air-1, T16G12.7, spe-6, cdc-14, R06C7.2, apc-11, cpar-1, zen-4, his-72, him-8, gsp-3, tofu-6,
zhp-4, rod-1, him-3, lis-1, plk-1, htp-3, cul-2, pph-1, zyg-11, eri-1, him-6, npp-13, ccep-290, mel-28
